GLIPR family  (GLIPR)
Homo sapiens, HGNC gene groups

References: PMID:20499410, PMID:26988096, PMID:26305187.

Identifier: HGNC group 1358
Parent terms: subgroup of CAP superfamily

Members (3):
- GLIPR1 (GLI pathogenesis related 1)
- GLIPR1L1 (GLIPR1 like 1)
- GLIPR1L2 (GLIPR1 like 2)
